TMEM102 (Homo sapiens): relations recorded in curated interaction databases

TMEM102 interacts with GDF15 (BioGRID) [PMID 33961781]; GDF5 (IntAct/BioGRID) [PMID 28514442, 33961781]; MB21D2 (IntAct/BioGRID) [PMID 27173435]; NUAK1 (BioGRID) [PMID 33961781]; PCMT1 (IntAct/BioGRID) [PMID 26186194, 28514442, 33961781]; PDLIM7 (IntAct/BioGRID) [PMID 27173435]; RAB11A (BioGRID) [PMID 34079125]; RAB3IL1 (IntAct/BioGRID) [PMID 26186194, 27173435, 28514442, 33961781]; RAB3IP (IntAct/BioGRID) [PMID 21273506, 27173435]; SLC12A4 (IntAct/BioGRID) [PMID 32296183]; TRAF2 (IntAct/BioGRID) [PMID 28514442, 33961781]; TRAPPC1 (IntAct/BioGRID) [PMID 27173435]; TRAPPC10 (IntAct/BioGRID) [PMID 27173435]; TRAPPC2L (IntAct/BioGRID) [PMID 27173435]; TRAPPC3 (IntAct/BioGRID) [PMID 27173435]; TRAPPC4 (IntAct/BioGRID) [PMID 27173435]; TRAPPC9 (IntAct/BioGRID) [PMID 27173435]; VIRMA (BioGRID) [PMID 29507755]; YWHAE (BioGRID) [PMID 35271311]; YWHAG (IntAct/BioGRID/HPRD) [PMID 15324660, 17353931, 36931259]; YWHAH (IntAct/BioGRID) [PMID 36931259]; YWHAQ (IntAct/BioGRID) [PMID 36931259]; YWHAZ (BioGRID) [PMID 35271311]; ZC3H3 (IntAct/BioGRID) [PMID 28514442, 33961781].